pyroptosome complex assembly
Homo sapiens, Gene Ontology annotations

The aggregation, arrangement and bonding together of a set of components to form a pyroptosome complex.

Identifier: GO:1904270
Synonyms: ASC pyroptosome assembly; ASC pyroptosome formation; pyroptosome complex formation
Parent terms: is a protein-containing complex assembly
Aspect: biological process
Evidence codes: IDA direct assay

Genes annotated directly (2):
- MEFV (MEFV innate immunity regulator, pyrin): involved in, IDA PMID:27030597
- AIM2 (absent in melanoma 2): involved in, IDA PMID:19158676
